Organism: Homo sapiens
Source: Enrichr library Rummagene transcription factors
Set type: gene sets mined from supplementary tables of open-access papers
Resource: https://rummagene.com/

Genes (34):
- ABHD4 (abhydrolase domain containing 4, N-acyl phospholipase B)
- ATF3 (activating transcription factor 3)
- CADM4 (cell adhesion molecule 4)
- CHRNA6 (cholinergic receptor nicotinic alpha 6 subunit)
- CTNNAL1 (catenin alpha like 1)
- DUSP1 (dual specificity phosphatase 1)
- FOSB (FosB proto-oncogene, AP-1 transcription factor subunit)
- GADD45B (growth arrest and DNA damage inducible beta)
- GSN (gelsolin)
- ILDR2 (immunoglobulin like domain containing receptor 2)
- JUNB (JunB proto-oncogene, AP-1 transcription factor subunit)
- KCNN4 (potassium calcium-activated channel subfamily N member 4)
- KIAA1217 (KIAA1217)
- LARP6 (La ribonucleoprotein 6, translational regulator)
- LRRC20 (leucine rich repeat containing 20)
- NDP (norrin cystine knot growth factor NDP)
- NOTCH1 (notch receptor 1)
- OBSCN (obscurin, cytoskeletal calmodulin and titin-interacting RhoGEF)
- PPP1R14C (protein phosphatase 1 regulatory inhibitor subunit 14C)
- PTAFR (platelet activating factor receptor)
- PTN (pleiotrophin)
- RAB40A (RAB40A, member RAS oncogene family)
- RAB40AL (RAB40A like)
- RAB40B (RAB40B, member RAS oncogene family)
- SEMA3B (semaphorin 3B)
- SERTAD1 (SERTA domain containing 1)
- SH3PXD2B (SH3 and PX domains 2B)
- SLC10A6 (solute carrier family 10 member 6)
- SLC2A1 (solute carrier family 2 member 1)
- ST3GAL4 (ST3 beta-galactoside alpha-2,3-sialyltransferase 4)
- TTC39A (tetratricopeptide repeat domain 39A)
- VIM (vimentin)
- YJU2B (YJU2 splicing factor homolog B)
- ZFP36 (ZFP36 zinc finger CCCH-type)

Gene set: PMC7940623-41467 2021 21725 MOESM11 ESM.xlsx-Extended Data Table 9 regulons-JUN JUN
Study: PMC7940623
